GO term: endocytosis
Species: Danio rerio
Database: Gene Ontology annotations
Description: A cellular process in which cells take up external materials or membrane constituents by the invagination of a part of the plasma membrane to form a new membrane-bounded vesicle.
Identifier: GO:0006897
Synonyms: endocytic import into cell; vesicle endocytosis
Parent terms: is a import into cell
Child terms with annotated genes: receptor-mediated endocytosis (40); phagocytosis (30); ubiquitin-dependent endocytosis (2); presynaptic endocytosis (16); postsynaptic endocytosis (2)
Aspect: biological process
Evidence codes: IBA biological aspect of ancestor; IEA electronic annotation; IGI genetic interaction; IMP mutant phenotype

Genes annotated directly (8):
- lrp2a (low density lipoprotein receptor-related protein 2a): acts upstream of or within, IMP PMID:32061435
- myo6a (myosin VIa): involved in, IBA; IEA
- myo6b (myosin VIb): involved in, IBA; IEA
- myo7aa (myosin VIIAa): acts upstream of or within, IMP PMID:10526320
- ocrl (OCRL inositol polyphosphate-5-phosphatase): acts upstream of or within, IGI with ZFIN:ZDB-GENO-120531-1, ZFIN:ZDB-MRPHLNO-150602-1 PMID:25838181; IMP PMID:25838181
- pcdh15a (protocadherin-related 15a): acts upstream of or within, IMP PMID:10526320
- pip5k1ab (phosphatidylinositol-4-phosphate 5-kinase, type I, alpha, b): acts upstream of or within, IGI with ZFIN:ZDB-GENO-120531-1, ZFIN:ZDB-MRPHLNO-150602-1 PMID:25838181; IMP PMID:25838181
- tomt (transmembrane O-methyltransferase): acts upstream of or within, IMP PMID:10526320

Genes annotated directly: involved in, IEA; IBA (4):
hip1, hip1rb, snx9a, snx9b

Genes annotated directly: involved in, IEA (15):
- dnm3a (dynamin 3a)
- picalmb (phosphatidylinositol binding clathrin assembly protein b)
- dnm3b (dynamin 3b)
- wu:fj42b12 (wu:fj42b12)
- rabep1 (rabaptin, RAB GTPase binding effector protein 1)
- sh3gl3a (SH3-domain GRB2-like 3a)
- dnm1a (dynamin 1a)
- rabep2 (rabaptin, RAB GTPase binding effector protein 2)
- bin1a (bridging integrator 1a)
- hip1ra (huntingtin interacting protein 1 related a)
- dnm1b (dynamin 1b)
- si:ch211-200p22.4 (si:ch211-200p22.4)
- necap2 (NECAP endocytosis associated 2)
- picalma (phosphatidylinositol binding clathrin assembly protein a)
- fnbp1a (formin binding protein 1a)

Genes annotated directly: involved in, IBA (28):
dennd1a, myo1f, si:ch211-11k18.4, myo1ha, dennd1c, sh3gl1b, myo1ca, myo5b, sort1a, eps15l1a, reps2, eea1, ehd2a, rhoub, rhoj, myo5c, sh3glb1a, reps1, myo5ab, mib1, atp9b, myo1g, myo1d, snx18a, ehd3,
sh3glb2b, si:ch211-133l11.10, sort1b

Further genes annotated to more specific terms (74):
snap91a, fcho1, gpr107, mertka, atp6v0a1a, havcr1, mxb, xkr6a, neurl1b, fcho2, abl1, ap2m1a, colec12, nlgn3a, lmbrd1, lrp2b, mst1ra, arrb2a, pla2r1, synj1, ldlra, ywhaba, havcr2, jmjd6, xkr8.2,
lmbr1l, si:ch211-204c21.1, epn3b, scarb2b, nlgn3b, mxd, amn, tyro3, scarb1, mxg, mrc1a, mrc2, gulp1a, xkr6b, lrp1bb, anxa11a, mxc, si:ch73-40a2.1, ap2a1, sema3fb, tmem175, itsn1, gulp1b, marco, mxa,
mxe, dnajc6, xkr8.1, stab2, ly75, inpp5f, ncf4, lrp1ba, hspa8, rab34b, si:ch211-176g13.8, epn1a, pikfyve, adgrb1a, ap2m1b, itsn2a, mxf, xkr8.4, lrp1ab, arhgap25, dab2, lrp1aa, vamp7, sncgb
